GO term: actin filament debranching
Species: Bos taurus
Database: Gene Ontology annotations
Description: An actin filament severing process that results in the removal of actin filament branches specifically at the branch points.
Identifier: GO:0071846
Parent terms: is a actin filament severing
Aspect: biological process
Evidence codes: IBA biological aspect of ancestor; IEA electronic annotation

Genes annotated directly (2):
- GMFG (glia maturation factor gamma): involved in, IEA; IBA
- GMFB (glia maturation factor beta): involved in, IEA; IBA
